IL11RA (Homo sapiens): relations recorded in MSigDB transcription factor motif sets

IL11RA has its expression controlled by ELF2; ETS1; ETS2; ETV7; FOXA1; GABPA; GABPB2; HAND1; MAZ; MEIS1; MYB; NF1; NR1H4; PAX5; PITX2; REPIN1; SP1; TCF3; TFCP2.